# chloride ion homeostasis

Organism: Mus musculus
Source: Gene Ontology annotations
Aspect: biological process
Evidence codes: IDA direct assay; IMP mutant phenotype; ISO sequence orthology; ISS sequence or structural similarity

Any process involved in the maintenance of an internal steady state of chloride ions within an organism or cell.

Genes annotated directly (6):
- Umod (uromodulin): acts upstream of or within, IMP PMID:29357410
- Slc12a4 (solute carrier family 12, member 4): involved in, ISS
- Kcnq1 (potassium voltage-gated channel, subfamily Q, member 1): involved in, IMP PMID:16314573
- Atp6v1b1 (ATPase, H+ transporting, lysosomal V1 subunit B1): acts upstream of or within, IMP PMID:24051376
- Slc12a6 (solute carrier family 12, member 6): involved in, IDA PMID:10347194
- Ca12 (carbonic anhydrase 12): involved in, ISO

Further genes annotated to more specific terms (13):
Abcc2, Fasl, Ptk2, Stk39, Bsnd, Slc12a5, Tbxas1, Spp1, Slc12a2, Ckb, Cacna1a, Kcne3, Wnk4

Identifier: GO:0055064
Parent terms: is a monoatomic anion homeostasis; is a inorganic ion homeostasis
Child terms with annotated genes: intracellular chloride ion homeostasis (15)
